H1L.app
Caenorhabditis elegans, WormBase anatomy annotations

post-embryonic cell of pedigree H1L.app

Identifier: WBbt:0007148
Parent terms: is a post-embryonic cell

Genes expressed here (2):
- lin-42 (PAS domain-containing protein;Period protein homolog lin-42): WBPaper00003729
- lon-3 (Cuticle collagen lon-3): WBPaper00005272
